Organism: Homo sapiens
Source: Enrichr library DepMap CRISPR GeneDependency CellLines 2023
Set type: genes whose CRISPR knockout reduces the fitness of a cancer cell line
Resource: https://depmap.org/

Genes (385):
CFDP1, VPS52, OR4N2, ARF6, PNKP, COASY, MON2, MRPL14, LEMD2, E2F1, INHBE, PNISR, COX6C, SUMO2, TROAP, RSRC2, E2F3, UQCR10, POLQ, CNIH4, TOR2A, CCNE1, FAM229A, BRAP, RDM1,
DPY30, SFTA2, MRPL18, FAM50A, EXOC7, SNRPD3, DNAJA1, HNRNPA2B1, ZEB2, MTRFR, ANKRD39, RPL36A, PDCD5, HOXD13, SOCS3, PRORP, TYRO3, UQCR11, TIPARP, EIF5B, MIMS1, SRSF9, GJB3, APC, SIVA1,
LARP7, UNC50, ZNF217, ATP5MG, KIF18B, SCNM1, FANCM, CSH2, PDPR, FPGS, EARS2, CCDC12, SULT1A1, SDHB, ELMO2, RELA, COX8A, LCN15, TMEM242, ITPK1, KPNA2, LGALS9, IPPK, WDR48, TADA2A,
MRPL47, HNRNPA1, CIRSR, LIG1, METTL17, ACD, PRDX1, SMG1, FANCF, XRCC1, AHCYL1, ZNF143, RPL35A, PARL, KRTAP4-9, TNPO1, ZFC3H1, LRRC37A3, PRCC, POLR1G, KCTD10, PARP1, OR4B1, HIKESHI, POLG,
JUN, KRT8, UBALD2, ZNF622, SCG5, HAPLN2, MCIDAS, EPOP, UBIAD1, BET1, CIT, ELL3, MRPL9, MRPL3, SLC35A1, ARHGAP11A, ARF1, SPTSSA, LCE2C, MRPL23, KLF16, PLEKHM1, FCGR1A, C9orf78, RPL15,
UBE2Q1, GGT1, RIF1, YWHAZ, WSB2, ADSS2, ENSA, CARM1, TMEM41B, HSPA6, EIF3L, RAB35, NBN, RPL13A, SNRNP48, C1QBP, TRMT10C, GOT2, PYURF, WDR73, MRPL46, RBSN, TUBB4B, KIF2C, FAM25A,
FAR2, CHTF18, ROGDI, NDUFS2, DMXL2, IST1, UBE2S, LIAS, KATNB1, SOWAHC, TIPRL, ATP5ME, PPARGC1B, DPM3, POLG2, NAF1, EXOC8, GLIPR1L1, ABHD15, DHX30, PARS2, ULBP2, RBM10, CWF19L1, IFRD2,
PRKRIP1, COX4I1, NUP58, MANF, PTBP1, CD276, MEMO1, INTS4, MRPL15, EGLN1, ZNF511, MED7, CTAGE9, GMNN, LAMTOR4, LCE1F, RPL7L1, COA7, ZNF638, COA5, MTIF2, UXS1, PDE12, EMC4, AKIRIN1,
FOXM1, WDR70, RPL23A, UBC, CWC25, RTRAF, SMIM3, RPL6, COA3, CIP2A, ARMC10, LAMTOR1, UMPS, NAA30, ASB6, FAAP24, ATAD5, CHTOP, USP1, RPSA, DDX17, VPS39, HSP90AB1, UBE2H, TAF1D,
PDS5A, RMI2, TBL1XR1, TAF5L, ATG9A, SVBP, PTCD1, AVPR1A, CMAS, MAP1LC3B, NFYA, GTF3C6, MRPS28, NKAPD1, RPL21, MRPL24, PIK3CD, PDCL, DUXA, RPS10, MCMBP, RPUSD4, PIGY, SCYL1, TRIM9,
KRAS, MRPL48, EIF1AY, TXNRD1, MZT2A, DLD, EIF3K, NR2C2AP, MRPS7, PEF1, WAPL, H3-4, TIMM8A, TEFM, EHMT2, RPE65, CDC25A, CIAO2A, WWTR1, IER3IP1, POLE4, RMND5A, NDUFB4, TMX2, ICMT,
NASP, TCERG1, RRN3, CENPX, NME2, TSLIG3C, UQCRQ, CAMLG, WDR36, SRRM2, GLRX3, MINDY2, GPATCH1, CMTR2, RSAD1, CNOT9, DOCK7, TBC1D28, TAF13, REV3L, VPS16, RFC1, TSPAN1, RPIA, RNF40,
DHX35, STARD7, YIPF5, FOSL1, GET1, GLRX5, RRAGA, LGALS9B, TSLIG3B, MAEA, CHMP1A, CHD8, JAZF1, ANXA8L1, NCOA4, APEX2, ZC3H13, SAR1A, DLST, GOLGA8M, RPS2, KRTAP21-1, EEF1A1, COX5B, TMEM11,
UQCRB, TUFM, DSCC1, MRPL50, SLC4A7, CXADR, TAF6L, FOXK1, HSD17B10, PPA2, SSBP1, POLE3, ATIC, NDUFB5, TMCO6, GET4, AARS2, WDR26, SAFB, SEPHS2, OR4K1, MAP3K11, PTMS, EGR2, PRDM10,
SERINC4, KAT2A, YJEFN3, CMC1, SLC39A10, IDH3A, DHODH, TACC3, LMNA, SPRR1B, ITGAV, VOPP1, RB1CC1, BRAT1, LENG1, IL40, SP2, TRIM28, CAD, HUS1, LIG3, TWNK, BCAP31, CHTF8, PDZK1IP1,
FARS2, NSMCE4A, GFM1, SUZ12, TMEM167A, VPS4A, EMC1, COG4, FAAP20, PCSK9

Gene set: MDA-MB-436
